Organism: Homo sapiens
Source: miEAA, NPInter mature

microRNAs (4):
hsa-miR-151a-3p, hsa-miR-346, hsa-miR-362-5p, hsa-miR-500b-5p

microRNA set: NONHSAG031193
